Parkinson's disease 6
Caenorhabditis elegans, Alliance of Genome Resources disease annotations

An early-onset Parkinson's disease that has material basis in mutations in the PINK1 gene on chromosome 1p36.12.

Identifier: DOID:0060369
Synonyms: autosomal recessive early-onset Parkinson's disease 6; autosomal recessive early-onset Parkinson disease 6; early-onset Parkinson disease 6; PARK6; Parkinson disease 6; PINK1-related parkinsonism
Parent terms: is a autosomal recessive disease; is a early-onset Parkinson's disease; is a digenic disease
Evidence codes: IEA electronic annotation

Associated genes (4):
- fzo-1 (Transmembrane GTPase fzo-1): implicated via orthology, IEA based on Marf (Dme)
- mtp-18 (Mitochondrial fission process protein 1): marker via orthology, IEA based on MTFP1 (Hsa)
- pdr-1 (E3 ubiquitin-protein ligase parkin;RBR-type E3 ubiquitin transferase;Ubiquitin-like domain-containing protein): implicated via orthology, IEA based on park (Dme)
- pink-1 (Serine/threonine-protein kinase pink-1, mitochondrial): implicated via orthology, IEA based on PINK1 (Hsa), Pink1 (Dme), Pink1 (Mmu)
